Organism: Caenorhabditis elegans
Source: Alliance of Genome Resources curated wild-type expression

Genes expressed here (1):
- lin-42 (PAS domain-containing protein;Period protein homolog lin-42): (Nematoda Life Stage, in situ reporter) PMID:10550049

Structure: V4R.papp
post-embryonic cell of pedigree V4R.papp
Identifier: WBbt:0007442
Parent terms: is a post-embryonic cell
